# PTK2B (protein tyrosine kinase 2 beta)

Organism: Homo sapiens
Source: KEA3, PIPs library
Content: binding partners predicted by PIPs

Interacting proteins (134):
- ABL1 (ABL proto-oncogene 1, non-receptor tyrosine kinase)
- ABL2 (ABL proto-oncogene 2, non-receptor tyrosine kinase)
- ACTB (actin beta)
- ACTG1 (actin gamma 1)
- ADAM15 (ADAM metallopeptidase domain 15)
- AXL (AXL receptor tyrosine kinase)
- BCAR1 (BCAR1 scaffold protein, Cas family member)
- BCR (BCR activator of RhoGEF and GTPase)
- BLNK (B cell linker)
- BMX (BMX non-receptor tyrosine kinase)
- BTK (Bruton tyrosine kinase)
- CASP3 (caspase 3)
- CBL (Cbl proto-oncogene)
- CBLB (Cbl proto-oncogene B)
- CBLC (Cbl proto-oncogene C)
- CD22 (CD22 molecule)
- CD247 (CD247 molecule)
- CD2AP (CD2 associated protein)
- CD3E (CD3 epsilon subunit of T-cell receptor complex)
- CD5 (CD5 molecule)
- CD79A (CD79a molecule)
- CD79B (CD79b molecule)
- CDC23 (cell division cycle 23)
- CRKL (CRK like proto-oncogene, adaptor protein)
- CSF1R (colony stimulating factor 1 receptor)
- CSF2RB (colony stimulating factor 2 receptor subunit beta)
- CSK (C-terminal Src kinase)
- CTLA4 (cytotoxic T-lymphocyte associated protein 4)
- CTTN (cortactin)
- CXCR4 (C-X-C motif chemokine receptor 4)
- DOK1 (docking protein 1)
- EFNA1 (ephrin A1)
- EFNA5 (ephrin A5)
- EFNB1 (ephrin B1)
- EFNB2 (ephrin B2)
- EGFR (epidermal growth factor receptor)
- EPHA2 (EPH receptor A2)
- EPHB2 (EPH receptor B2)
- EPHB3 (EPH receptor B3)
- EPOR (erythropoietin receptor)
- ERBB2 (erb-b2 receptor tyrosine kinase 2)
- ERBB3 (erb-b2 receptor tyrosine kinase 3)
- FASLG (Fas ligand)
- FER (FER tyrosine kinase)
- FGR (FGR proto-oncogene, Src family tyrosine kinase)
- FLT1 (fms related receptor tyrosine kinase 1)
- FRK (fyn related Src family tyrosine kinase)
- FYN (FYN proto-oncogene, Src family tyrosine kinase)
- GHR (growth hormone receptor)
- GNAI2 (G protein subunit alpha i2)
- GRAP (GRB2 related adaptor protein)
- GRAP2 (GRB2 related adaptor protein 2)
- GRB10 (growth factor receptor bound protein 10)
- GRB2 (growth factor receptor bound protein 2)
- HCK (HCK proto-oncogene, Src family tyrosine kinase)
- HCLS1 (hematopoietic cell-specific Lyn substrate 1)
- HNRNPK (heterogeneous nuclear ribonucleoprotein K)
- IFNAR1 (interferon alpha and beta receptor subunit 1)
- IGF1R (insulin like growth factor 1 receptor)
- IL2RB (interleukin 2 receptor subunit beta)
- IL6ST (interleukin 6 cytokine family signal transducer)
- INSL3 (insulin like 3)
- INSR (insulin receptor)
- IRS1 (insulin receptor substrate 1)
- IRS2 (insulin receptor substrate 2)
- ITGB4 (integrin subunit beta 4)
- ITK (IL2 inducible T cell kinase)
- JAK1 (Janus kinase 1)
- JAK2 (Janus kinase 2)
- KDR (kinase insert domain receptor)
- KHDRBS1 (KH RNA binding domain containing, signal transduction associated 1)
- KIT (KIT proto-oncogene, receptor tyrosine kinase)
- KLK3 (kallikrein related peptidase 3)
- LAT (linker for activation of T cells)
- LCK (LCK proto-oncogene, Src family tyrosine kinase)
- LCP2 (lymphocyte cytosolic protein 2)
- LYN (LYN proto-oncogene, Src family tyrosine kinase)
- MATK (megakaryocyte-associated tyrosine kinase)
- MET (MET proto-oncogene, receptor tyrosine kinase)
- MST1R (macrophage stimulating 1 receptor)
- NCK1 (NCK adaptor protein 1)
- NCK2 (NCK adaptor protein 2)
- PDGFRB (platelet derived growth factor receptor beta)
- PECAM1 (platelet and endothelial cell adhesion molecule 1)
- PIK3R2 (phosphoinositide-3-kinase regulatory subunit 2)
- PLCG1 (phospholipase C gamma 1)
- PRKCA (protein kinase C alpha)
- PRKCE (protein kinase C epsilon)
- PRKCQ (protein kinase C theta)
- PTK6 (protein tyrosine kinase 6)
- PTPN11 (protein tyrosine phosphatase non-receptor type 11)
- PTPN2 (protein tyrosine phosphatase non-receptor type 2)
- PTPN6 (protein tyrosine phosphatase non-receptor type 6)
- PTPRC (protein tyrosine phosphatase receptor type C)
- RAF1 (Raf-1 proto-oncogene, serine/threonine kinase)
- RAN (RAN, member RAS oncogene family)
- RASA1 (RAS p21 protein activator 1)
- RET (ret proto-oncogene)
- RIN1 (Ras and Rab interactor 1)
- SGK2 (serum/glucocorticoid regulated kinase 2)
- SH2B3 (SH2B adaptor protein 3)
- SH2D1A (SH2 domain containing 1A)
- SH2D2A (SH2 domain containing 2A)
- SH3BP2 (SH3 domain binding protein 2)
- SHB (SH2 domain containing adaptor protein B)
- SHC1 (SHC adaptor protein 1)
- SHC3 (SHC adaptor protein 3)
- SKAP2 (src kinase associated phosphoprotein 2)
- SLA (Src like adaptor)
- SLA2 (Src like adaptor 2)
- SOCS1 (suppressor of cytokine signaling 1)
- SOCS3 (suppressor of cytokine signaling 3)
- SOS1 (SOS Ras/Rac guanine nucleotide exchange factor 1)
- SRC (SRC proto-oncogene, non-receptor tyrosine kinase)
- STAM2 (signal transducing adaptor molecule 2)
- STAT1 (signal transducer and activator of transcription 1)
- STAT3 (signal transducer and activator of transcription 3)
- STAT5A (signal transducer and activator of transcription 5A)
- STAT5B (signal transducer and activator of transcription 5B)
- STAT6 (signal transducer and activator of transcription 6)
- SYK (spleen associated tyrosine kinase)
- TEC (tec protein tyrosine kinase)
- TEK (TEK receptor tyrosine kinase)
- TRPV4 (transient receptor potential cation channel subfamily V member 4)
- TUBA4A (tubulin alpha 4a)
- TXK (TXK tyrosine kinase)
- TYK2 (tyrosine kinase 2)
- TYRO3 (TYRO3 protein tyrosine kinase)
- VAV1 (vav guanine nucleotide exchange factor 1)
- VEGFD (vascular endothelial growth factor D)
- WAS (WASP actin nucleation promoting factor)
- WASL (WASP like actin nucleation promoting factor)
- YES1 (YES proto-oncogene 1, Src family tyrosine kinase)
- ZAP70 (zeta chain of T cell receptor associated protein kinase 70)
